# neurodevelopmental disorder with behavioral, ear, and skeletal abnormalities

Organism: Danio rerio
Source: Alliance of Genome Resources disease annotations
Evidence codes: IEA electronic annotation

An autosomal dominant intellectual developmental disorder characterized by behavioral phenotypes and a variable set of malformations, including brain anomalies, clubfeet, skeletal abnormalities, and facial dysmorphism that has material basis in heterozygous mutation in the FEM1B gene on chromosome 15q23.

Associated genes (1):
- fem1b (fem-1 homolog b): implicated via orthology, IEA based on FEM1B (Hsa)

Identifier: DOID:0070809
Synonyms: NEDBES
Parent terms: is a autosomal dominant intellectual developmental disorder; is a Musculoskeletal Abnormalities
